# ZNF804A (zinc finger protein 804A)

Organism: Homo sapiens
Source: ChEA3 tissue library, urinary
Content: genes co-expressed with the factor in samples of this tissue

Co-expressed genes (300):
AC021106.1, RP11-360D2.2, FCF1P2, HNRNPA1P66, TIGD4, LRRC66, AGGF1P3, C1GALT1C1L, AGGF1P10, RP11-334A14.2, RP11-739N20.3, SERBP1P5, LYG2, LRRIQ3, RP4-657E11.10, HSPE1P19, CFAP57, LRRC39, MTND2P14, RP11-206F17.2, RP11-301G23.1, AC108868.3, RP11-641C17.2, COX6CP13, MICOS10P4,
RP4-613B23.5, GAPDHP27, COPS8P2, RP11-157F20.1, MTND3P10, LDHAL6EP, SUMO1P3, AC006011.4, RPL7L1P13, UBE2V1P2, CENPS-CORT, SGO1P1, RP11-231E6.3, AC012065.5, TMPRSS11CP, AC140076.1, RPS12P5, MTND2P23, GDI2P2, TRIM42, RP11-386I14.3, KCTD8, AC006335.11, NPM1P39, AC009302.2,
RNFT1P2, SLC2A3P2, MTATP6P22, METTL18, MTND5P25, MTND1P34, NPM1P41, HNRNPDLP2, VPS26AP1, AC019097.7, RP4-614C10.1, RP11-50D9.4, RP11-513D4.1, TPM3P7, MTCO1P46, YBX1P3, RP11-420C9.1, PABPC1P7, NDUFB4P1, AURKAP1, TMA16P2, RP11-84O12.3, RP11-427P5.2, RP11-55C6.1, GAPDHP32,
SNX5P1, GAPDHP74, GPR88, FAM89A, RP4-635A23.4, GTF2A1L, IL12A, RP1-308E4.1, NPM1P29, KLHL2P1, MTND5P16, VPS26BP1, MTATP8P1, RP11-366M4.11, RP11-378J18.6, RP11-641C17.4, RP11-244H3.4, RPL7L1P9, RPL26P9, RP4-700A9.1, EIF2S2P2, RP11-592P9.3, AC006994.1, RP11-272L13.2, HSPA8P19,
RP11-551G24.2, HIGD1AP14, GAPDHP33, ZBTB49, PTTG2, RP11-272L13.4, PDC, RP11-341N2.5, PPP1R8P1, RP11-731J8.1, RP11-529H22.1, RP11-568G11.4, TAFA1, TRMT10A, AC074367.1, RP11-489M13.1, RP11-624D20.1, RP11-390G14.1, CBX5P1, RPEP3, POLR3C, RP11-203F10.6, MSTN, RP11-311B14.1, AC009303.3,
HMGB1P3, RPL21P23, ELOCP19, MTND4P23, RP11-382D8.3, TSEN15P2, MTAPP2, RP11-478C1.8, RP11-395M19.1, AC068724.1, SPMIP2, RP11-392O18.2, PTP4A1P1, RP11-142L1.3, AC019070.1, ATP1B1P1, RP11-767N6.2, RPL17P17, RAD51AP1P1, RP11-690I21.1, RP11-553P9.1, GS1-304P7.2, RP11-182I10.1, RP4-635A23.3, RP11-453E17.4,
FCF1P7, RPL21P32, RP11-212D19.4, RP11-488L18.6, GAPDHP48, MTATP6P13, FABP7P1, RP4-713B5.2, RP11-688H10.1, HSD3BP3, RP11-545A16.3, ZFP69, RP4-725K1.1, AC016577.1, FGF12, COX6B1P5, EEF1B2P8, RP11-384A12.1, AC027612.1, LHCGR, MTND4P11, TPMTP2, POU1F1, FSHR, NDUFAF4P4,
RP11-588L15.1, AOX3P, RP4-730K3.3, AC004069.1, SNX18P23, RPL5P4, RP4-800M22.2, ELOCP21, MORF4L1P1, AC007256.5, RP11-296O14.2, RP11-815I22.1, LINC00328-2P, RP11-359I18.1, RP11-255E6.5, HINT2P1, PRDX3P4, FTH1P3, RP11-262D11.2, DUSP12, METTL15P1, HMGB3P9, NAP1L4P1, PTPN2P1, RPL23AP30,
MTND5P28, AC006994.3, DPRXP1, FAM204BP, PJVK, TXNP6, GMCL1P2, RPS3AP12, OR1C1, AC008280.1, RP11-296O14.1, GAPDHP49, RP11-341G5.2, AC007016.3, RPL18AP7, HMGN1P8, ZBTB8OSP1, HSPE1P13, RP11-365D23.4, AC018463.4, RP11-568K15.2, AL356289.1, LRRFIP1P1, AC008074.5, RP11-216N14.7,
RP11-537I16.2, FAM177B, MTATP6P26, HTR5BP, MAPRE1P3, ZNF691, ATP6V0E1P2, MTND4LP14, RP11-443F16.1, GAPDHP39, PSMC1P1, DNAI3, RPL31P20, CIR1P2, RPL12P20, SNRPGP9, AC024067.1, GAPDHP23, RP4-809F4.1, RP11-79L9.2, RP11-430L17.1, HNRNPA1P6, OR2T7, TBCAP3, AC069063.2,
RPSAP16, MTND4P26, RP11-420J11.1, RP11-343H5.4, RP1-206D15.5, PDCL3P4, RPL7AP15, SEPTIN14P4, WDR82P1, DUTP1, AC104304.4, AC108938.3, HSPA8P18, RP11-775J23.2, NBPF2P, AC066615.1, RP11-315D13.1, GORAB, RP11-320P11.1, RP11-134N8.2, SUSD5, EEF1B2P7, RP5-837O21.2, SETP10, RPL7P17,
MRPS18AP1, PRSS42P, PLAAT1, ADH5P3, NOAZFP, RP11-318C24.1, SLC25A14P1, NIFKP9, RP11-241F15.1, SETP12, CD1E, RP11-674E16.1, AC097721.1, FTH1P20, CHCHD2P5, PDCL3P6, RPS24P8, RP11-580P21.1, NDUFB1P2, TSACC, HNRNPA3P12, CETN4P, RP11-293K19.1, RP11-312B8.2, MTCO3P43
